Organism: Rattus norvegicus
Source: miEAA, MNDR precursor

microRNAs (3):
- rno-mir-133a
- rno-mir-133b
- rno-mir-34a

microRNA set: Myocardial hypertrophy
